Secondary malignant neoplasm of female breast
Homo sapiens, DisGeNET, all sources

UMLS: C0346993
Class: Neoplastic Process

Score below 0.1, mostly text-mined (14):
GATA3, ALK, NQO1, ELAVL2, HNF4A, IGF1R, IGFBP2, NME1, PIP, PKLR, POMC, SOX10, TP53, BRMS1
